# GO0048539 bone marrow development

Organism: Mus musculus
Source: miEAA, miRWalk GO mature

microRNAs (1):
- mmu-let-7b-5p
